GO term: myo-inositol:sodium symporter activity
Species: Gallus gallus
Database: Gene Ontology annotations
Description: Enables the transfer of a solute or solutes from one side of a membrane to the other according to the reaction: myo-inositol(out) + Na+(out) = myo-inositol(in) + Na+(in).
Identifier: GO:0005367
Parent terms: is a myo-inositol transmembrane transporter activity; is a solute:sodium symporter activity
Aspect: molecular function
Evidence codes: IBA biological aspect of ancestor

Genes annotated directly (1):
- SLC5A3 (solute carrier family 5 member 3): enables, IBA
